GO term: pseudouridine 5'-phosphatase activity
Species: Canis lupus familiaris
Database: Gene Ontology annotations
Description: Catalysis of the reaction: pseudouridine 5'-phosphate + H2O = pseudouridine + phosphate.
Identifier: GO:1990738
Parent terms: is a phosphatase activity
Aspect: molecular function
Evidence codes: IEA electronic annotation

Genes annotated directly (1):
- PUDP (pseudouridine 5'-phosphatase): enables, IEA
